Organism: Pseudomonas aeruginosa PAO1
Source: Gene Ontology annotations
Aspect: biological process
Evidence codes: IBA biological aspect of ancestor; IDA direct assay; IEA electronic annotation; IGI genetic interaction; IMP mutant phenotype

Genes annotated directly (9):
- lpxB (lipid-A-disaccharide synthase): involved in, IEA; IBA
- lpxC (UDP-3-O-[3-hydroxymyristoyl] N-acetylglucosamine deacetylase): involved in, IDA PMID:9068651; IEA; IBA
- lpxD (UDP-3-O-acylglucosamine N-acyltransferase): involved in, IEA; IBA
- lpxK (tetraacyldisaccharide 4'-kinase): involved in, IEA; IBA
- msbA (transporter MsbA): involved in, IMP PMID:17644517
- PA0011: involved in, IDA PMID:26223882
- PA1792 (UDP-2,3-diacylglucosamine hydrolase): involved in, IGI with UniProtKB:P43341 PMID:12000771; IEA; IBA
- PA3242: involved in, IDA PMID:26223882; IEA; IBA
- PA5174 (beta-ketoacyl synthase): involved in, IMP PMID:24145528

Genes annotated directly: involved in, IBA (5):
- acpP (acyl carrier protein)
- PA1869 (acyl carrier protein)
- PA3219 (hypothetical protein)
- PA3334 (acyl carrier protein)
- waaA (3-deoxy-D-manno-octulosonic acid transferase)

Genes annotated directly: involved in, IEA (8):
arnE, glmU, arnD, arnF, arnC, fabZ, arnT, lpxA

GO term: lipid A biosynthetic process
The chemical reactions and pathways resulting in the formation of lipid A, the glycolipid group of bacterial lipopolysaccharides, consisting of four to six fatty acyl chains linked to two glucosamine residues. Further modifications of the backbone are common.
Identifier: GO:0009245
Synonyms: lipid A anabolism; lipid A biosynthesis; lipid A formation; lipid A synthesis
Parent terms: is a phospholipid biosynthetic process; is a glycolipid biosynthetic process; is a lipid A metabolic process; is a lipooligosaccharide biosynthetic process
